Organism: Caenorhabditis elegans
Source: WormEnrichr library Human Diseases from WormBase 2018
Set type: genes linked to a human disease

Genes (15):
C25E10.5, mfsd-8.2, srsx-34, W01B6.3, mfsd-8.5, T28C12.1, mfsd-8.1, F14D7.6, T28C12.2, W03C9.6, F58G11.4, F52F10.2, mfsd-8.4, mfsd-8.3, C25E10.4

Gene list: neuronal ceroid lipofuscinosis 7(DOID:0110722)
